auditory receptor cell fate specification
Mus musculus, Gene Ontology annotations

The process in which a cell becomes capable of differentiating autonomously into an auditory hair cell in an environment that is neutral with respect to the developmental pathway; upon specification, the cell fate can be reversed.

Identifier: GO:0042667
Synonyms: auditory hair cell fate specification
Parent terms: is a neuron fate specification; part of auditory receptor cell fate commitment
Aspect: biological process
Evidence codes: IMP mutant phenotype

Genes annotated directly (1):
- Atoh1 (atonal bHLH transcription factor 1): acts upstream of or within, IMP PMID:10364557
